Disease: Linear Scleroderma
Species: Homo sapiens
Database: DisGeNET, all sources
UMLS: C0263409
Class: Disease or Syndrome

Score 0.3 or more (3):
- CSF3 (colony stimulating factor 3)
- LMNA (lamin A/C)
- TNF (tumor necrosis factor)

Score below 0.1, mostly text-mined (6):
IL6 SMAD2 TGFB1 BTG3 ADAMTS8 SOSTDC1
